Organism: Xenopus tropicalis
Source: Alliance of Genome Resources disease annotations
Evidence codes: IEA electronic annotation

Associated genes (1):
- atp5f1a (ATP synthase F1 subunit alpha): implicated via orthology, IEA based on ATP5F1A (Hsa)

Disease: combined oxidative phosphorylation deficiency 22
A combined oxidative phosphorylation deficiency that has material basis in homozygous or compound heterozygous mutation in the ATP5A1 gene on chromosome 18q21.1.
Identifier: DOID:0111498
Synonyms: COXPD22
Parent terms: is a autosomal recessive disease; is a combined oxidative phosphorylation deficiency
